microRNA: cfa-miR-7180
Species: Canis lupus familiaris
Database: miRDB v6.0
Method: targets predicted by MirTarget, scored from 50 to 100; a score above 80 is most likely real

Predicted targets, score 80 to 90 (18):
AHCYL2, CCND3, CHD7, CLIC5, CORO1A, DCLK1, DERL1, DNAJC15, EWSR1, GLB1L, GNAS, HS6ST2, KLHL26, LINGO4, MAP6, PTP4A1, TMPRSS13, YES1

Predicted targets, score 90 to 100 (5):
- LOC102151683 (signal recognition particle 14 kDa protein-like)
- ENPP6 (ectonucleotide pyrophosphatase/phosphodiesterase 6)
- MPHOSPH9 (M-phase phosphoprotein 9)
- LOC102155595 (signal recognition particle 14 kDa protein-like)
- LAYN (layilin)

Transcript models since retired from RefSeq, score 80 or more (37):
XM_014107910, XM_005632765, XM_014120365, XM_005632763, XM_014107396, XM_014120373, XM_014110966, XM_014114505, XM_005619796, XM_005630824, XM_014113426, XM_005628793, XM_014120367, XM_846318, XM_005639450, XM_005639451, XM_014120370, XM_014120372, XM_014121988, XM_014120366, XM_005618393, XM_014110139, XM_005632767, XM_003433395, XM_005632766,
XM_544717, XM_014107909, XM_014107911, XM_003640232, XM_860093, XM_014107723, XM_014120369, XM_014120371, XM_003432907, XM_014120368, XM_014109250, XM_005632764
